# DNAJB1

Organism: Homo sapiens
Source: Harmonizome dataset Hub Proteins Protein-Protein Interactions
Set type: hub protein
Association: protein-hub protein associations from aggregated protein-protein interaction data
Measurement: association by data aggregation

DnaJ (Hsp40) homolog, subfamily B, member 1.  (NCBI Entrez Gene Database, 3337)

Genes (200):
AASDHPPT, ABCC4, ACE2, ACTL6A, ACTR5, ACTR6, AHSA1, ALG14, ARF3, ARPC1A, ASH2L, AZF1, BDH2, BUB1, BUB3, CA2, CBR1, CCL14, CCNK, CCR4, CCT3, CCT4, CCT6A, CCT8, CDC34,
CDC37, CHD1, CHEK2, CHTF8, CNOT1, CNTNAP1, COG7, COG8, COP1, CRHR1, CSE1L, CTDSPL, CWC25, CYTH1, DCPS, DENND2B, DHX15, DHX16, DIAPH3, DIDO1, DNAJB1, DPH3, EAF1, ECM2, ECPAS,
EFTUD2, EIF1, EIF3A, EIF3B, ELF1, ENG, EXOC5, EXOC6, EXOSC6, EYA1, FAR1, FBXW7, FHL1, FOXO1, FPR3, FRS2, FUT2BP, GALK1, GEMIN7, GNLY, GPR65, GSM1, GZMM, HEYL, HGH1,
INSL5, KCNJ4, LSM8, LSP1, MAP2K1, MAU2, MCM3, MED31, MED4, MEF2A, MKS1, MORF4, MRE11, MRGBP, MRPL35, MRPS28, MTF1, MTFMT, MTREX, MYO5A, NAA35, NAB2, NABP1, NAP1L3, NAT1,
NDC80, NET1, NGDN, NOM1, NR0B2, NR4A2, NRG2, NSMCE3, PAK1, PDCD11, PEX1, PIKFYVE, PKN1, POLR2B, PRPF40A, PRPF6, PSMD3, PSMD7, PTBP3, PTCH2, PTK2B, PUM3, PWP2, RABIF, RAD50,
RASL10B, RB1CC1, RCC1, REC8, REV3L, RIC1, RIT1, RNR4, RO60, ROM1, RPF2, RRP9, RTN4R, S100A8, SART1, SCFD1, SDSL, SEM1, SF3A2, SFI1, SHC1, SKIC2, SLA, SLC1A2, SMC2,
SMPD2, SNX8, SOCS1, SOX9, SPSB1, SRSF5, STIP1, STK24, STK25, SUGT1, SUPT16H, SURF4, SYVN1, TADA3, TAF6, TAF8, TAL1, TAOK1, TBL3, TCIRG1, TEN1, TFF2, THA1P, TOM1, TOP1,
TOP3A, TPI1, TRAPPC5, TRIM21, TRIM24, TRMT44, TRR-TCT2-1, TRRAP, TRX-CAT1-3, TTR, TUBGCP3, TYW1, UBA1, UBE4B, UBP1, UBR1, USO1, USP18, USP7, UTP23, VPS36, VPS8, WDR12, XAB2, XPC

Link: http://www.ncbi.nlm.nih.gov/gene/3337
